Organism: Homo sapiens
Source: Enrichr library HuBMAP ASCTplusB augmented 2022
Set type: marker genes of a cell type
Resource: https://hubmapconsortium.github.io/ccf-asct-reporter/

Genes (105):
ACSM5 ADGRG1 ADIRF AGPS AKR1C3 ANPEP AP1M2 AQP1 ATP6V0A4 BHMT2 CBLC CCDC198 CD74 CDC50B CDH16 CLDN10 CLDN16 CLDN2 CNTN3 CPQ CRYAB DDO DEFB1 DENND2D EHF
ELF3 FXYD2 G3BP1 GBP3 HGD HKDC1 HNF1B HS2ST1 HSPB2 HYAL1 IARS2 IL36R IRX2 ITGB6 KCNJ16 KL KLHDC7A KRT7 LAD1 LRPPRC MAL METAP1 MMP7 MT1E MT1G
MUC1 MYL3 NR1H4 NUDT21 NUP54 PAQR3 PAX8 PDZK1 PDZK1IP1 PKHD1 PLA1A PLAAT4 PRRC1 RAB17 RAB25 RNLS RORC RP5-1187M17.10 S100A14 S100A6 SCNN1A SELENOI SERPINA1 SGK2 SIKE1
SLC17A1 SLC17A3 SLC22A2 SLC30A6 SLC39A8 SLC3A1 SLC44A4 SLC4A11 SLC9A3 SNRPN SOD3 SPNS3 SPP1 ST14 STK32B TACSTD2 TCEA3 TINAG TINAGL1 TM4SF1 TMEM125 TNFSF10 TPCN1 TSPAN1 UGT1A6
UGT2A3 UGT2B7 VCAM1 VNN1 VTCN1

Gene set: Descending Thin Limb Cell Type 2 - Kidney
